Gene set: PRR14
Species: Homo sapiens
Database: Enrichr library BioPlex 2017
Set type: proteins that physically interact with the named protein or belong to its complex
Resource: http://bioplex.hms.harvard.edu/

Genes (16):
C6orf141, PPP2CA, PPP2R1A, MAN2B2, PPP2R1B, PPP2R5D, PPP2R5C, CTDSP2, PPP2R5A, SPINT2, CELA1, CBX1, LYPD4, PPP2R5E, CBX5, PPP2CB
